Autoimmune retinopathy
Homo sapiens, DisGeNET, all sources

UMLS: C3203657
Class: Disease or Syndrome

Score below 0.1, mostly text-mined (10):
- AIRE (autoimmune regulator)
- CD40LG (CD40 ligand)
- ENO1 (enolase 1)
- ENO2 (enolase 2)
- ERG (ETS transcription factor ERG)
- IL6 (interleukin 6)
- IL10 (interleukin 10)
- CXCL9 (C-X-C motif chemokine ligand 9)
- RCVRN (recoverin)
- DPYSL5 (dihydropyrimidinase like 5)
